Gene set: MP_ABNORMAL_MINIATURE_INHIBITORY_POSTSYNAPTIC_CURRENT_AMPLITUDE
Species: Mus musculus
Database: MSigDB 2026.2.Mm, Mammalian Phenotype Ontology
Description: anomaly in the size (height or maximum displacement) or shape of the miniature inhibitory postsynaptic current wave
Exact source: MP:0014380

Members (30):
- Eif4ebp2 (eukaryotic translation initiation factor 4E binding protein 2)
- Gabrg2 (gamma-aminobutyric acid type A receptor, subunit gamma 2)
- Dnm1 (dynamin 1)
- Trim3 (tripartite motif-containing 3)
- Car1
- Fgf13 (fibroblast growth factor 13)
- Iqsec3 (IQ motif and Sec7 domain 3)
- Mecp2 (methyl CpG binding protein 2)
- Arhgap32 (Rho GTPase activating protein 32)
- Eif4g1 (eukaryotic translation initiation factor 4, gamma 1)
- Slc9a9 (solute carrier family 9 (sodium/hydrogen exchanger), member 9)
- Lhfpl4 (lipoma HMGIC fusion partner-like protein 4)
- Nptn (neuroplastin)
- Nlgn2 (neuroligin 2)
- Syngap1 (synaptic Ras GTPase activating protein 1 homolog (rat))
- Chd8 (chromodomain helicase DNA binding protein 8)
- Plaa (phospholipase A2, activating protein)
- Zdhhc7 (zinc finger, DHHC domain containing 7)
- Cc2d1a (coiled-coil and C2 domain containing 1A)
- Gabra1 (gamma-aminobutyric acid type A receptor subunit alpha 1)
- Arhgef9 (CDC42 guanine nucleotide exchange factor 9)
- Slc6a5 (solute carrier family 6 (neurotransmitter transporter, glycine), member 5)
- Baiap3 (BAI1-associated protein 3)
- Clptm1 (cleft lip and palate associated transmembrane protein 1)
- Grid2 (glutamate receptor, ionotropic, delta 2)
- Gabrb1 (gamma-aminobutyric acid type A receptor subunit beta 1)
- Nbea (neurobeachin)
- Gabrb3 (GABRB3, gamma-aminobutyric acid type A receptor subunit beta 3)
- Glra1 (glycine receptor, alpha 1 subunit)
- Hgsnat (heparan-alpha-glucosaminide N-acetyltransferase)
